# ZNF75A (zinc finger protein 75A)

Organism: Homo sapiens
Source: ChEA3 tissue library, endocrine glands
Content: genes co-expressed with the factor in samples of this tissue

Co-expressed genes (300):
TMC5, HES7, CTC1, SCAND3, SNHG32, UBAP2, SIAE, RABGGTB, C19orf48P, EIF4A2, DKC1, FSD2, CCAR1, GNL3, RPL21, TAF1D, BLTP3A, CSKMT, ADCY9, TRO, TMEM107, ZNF638, NOP58, CDC5L, UST,
RANBP1, RBMX, ADCY3, CCNL1, SCUBE2, HINT3, SETP5, RP11-701H24.9, COX7C, DDX39B, NOP56, NPM1P14, FCGR2A, RPL3, GNPTAB, HOXB4, FASTKD4, UBAP2L, NDUFS7, ARL2-SNX15, RPL17, GDF7, CH17-385C13.2, SYNE3, JAM3,
RP11-20I23.1, DPP9, TMEM45B, MS4A4A, RPL13A, ADORA3, RP11-345J4.3, PCDHGC4, RP11-514O12.4, SMURF2, RACK1, RP11-196G11.1, SPPL2B, MAGED4, RP11-51L5.7, CRPPA, NEK8, RPL21P12, CTD-2207O23.12, ZMYM2, FZD4, PPP1R26P1, AC007229.3, CTD-3105H18.16, ZNF133,
CHST8, NOP53, SP5, XXBAC-B562F10.12, PHB2, RPL32, SNHG33, RP11-1217F2.9, MRPS12, EEF1A1P5, C12orf57, RSL1D1, WAS, AC069368.3, ABCD2, TEX22, PPP1R16B, PML, RP1-179P9.3, CH507-42P11.1, MS4A14, RPS8, H2BC21, C10orf62, RP11-536C10.12,
RP1-317E23.6, KLF15, SYS1-DBNDD2, CRB2, WBP1, TIMP4, C19orf44, H4C5, H4C16, RTP4, AC009065.1, ATP5MK, RP11-286H14.4, TMEM170B, CTD-2554C21.1, RPL13, CROCCP4, C2orf42, AC019097.7, JAK3, SEMA4D, NKD1, RP11-277E18.2, PPP1R1AP1, AC092066.6,
KB-67B5.12, EIF4A1, RP11-98H4.1, DIXDC1, RPL4, DCHS1, HCRTR1, C14orf132, RHOQP3, AQP9, FAR1P1, RP11-74M13.5, HERC2P10, TRIM60P17, AC005154.8, AC010646.3, CTD-2535L24.2, RP11-441M10.1, XRCC6P3, SKA2P1, EEF1B2, TEX101, HMGB3P24, HEATR5A, WDR74,
ABC13-47656900H15.1, RARB, AAK1, RAB1C, SLC22A23, PIK3R5, FTH1P10, GTF2IP9, EEF1DP2, MRC1, RP1-136J15.5, ACOX1, H2AC21, RP11-565P22.6, RPL14P1, AC021106.1, CABLES1, ARGFX, ARMC12, PLD4, CDS2, RP11-420K14.1, RP11-301M17.1, SLC9C2, U91328.2,
FAM187B2P, RP11-136C24.3, METTL15P1, H2BC6, TBC1D16, POM121L14P, RP13-39P12.2, SLC38A6, VSIG8, RPL18A, MPEG1, PLA2G12AP1, RPL23A, EN2, TRARG1, NAP1L1P2, PDGFRL, CH17-125A10.1, PLET1, H2BC7, PDE2A, RTL1, RP1-152L7.8, RP5-877J2.1, KB-1183D5.16,
TAGLN2P1, AC007559.1, DUSP15, FANCD2OS, CIMIP6, CTD-2319I12.10, RP11-112J1.3, MAPK9, MSNP1, RP11-618P17.4, HTATSF1P2, FTOP1, AC097533.1, CASP12, PBX2P1, RP11-206F17.2, RSL24D1P1, PAICSP4, RP11-347C12.3, PIGHP1, SLED1, PPP1R14BP2, RP4-559A3.7, ABHD17AP4, SUCLG2P2,
P2RY13, ATP5MC3, ILF2P1, RP11-231C18.3, RNF126P1, CTB-133G6.1, TAGAP, RP5-837I24.1, GAL3ST2, FAM177B, H4C1, RP11-1021N1.1, PLA2G2A, PCDHB14, TLR1, DNAJB12, H4C2, CLEC4E, ZBTB44, PCDHB10, PROK1, NMRK1, KLC1, RP11-632K20.7, SAMD13,
FTH1P11, ZXDA, MC5R, CSNK2A3, ABCF3, RP11-872D17.8, RP13-582O9.6, KCNJ1, CNTFR, ADAMTS2, H2BC8, UBE4B, YIPF4, ATP8B4, RPSAP6, LHX6, PHKA1P1, CEP83, ACSBG2, MERTK, TRAV13-1, YIPF6, CAMKK2, RASSF2, ACVR1C,
C3AR1, EED, RPS13, SMIM3, IQSEC1, AC037459.4, TM2D1, KCTD8, PODN, H3C11, LPAR1, ITGB1P1, RP4-665N4.4, AC025750.7, FBXL14, ALOX12P1, MTND5P2, CCDC190, CERK, AGAP1, KLF11, AD000671.6, ARHGEF40, RP11-454F8.2, ZNF106
